# GOMF_NEUROTRANSMITTER_RECEPTOR_ACTIVITY

Organism: Homo sapiens
Source: MSigDB 2026.2.Hs, GO molecular function

neurotransmitter receptor activity

Members (98):
GRIN1, HTR2A, ANXA9, HTR1F, HTR2B, CHRNA9, GABRA5, GPR158, HTR1E, GRIA1, GRIK4, CHRNA10, GABRR2, CHRNG, HTR3C, GRIN2D, GABRA1, HTR3B, CHRM5, HTR1B, GABRA6, HTR6, HTR4, CHRNA7, GABRR1,
GABRG2, GRIN3B, GABRD, DRD3, HRH4, GRIK5, GABRA2, DRD4, GABRQ, GABRP, HRH2, CHRND, HTR3A, GRID1, TSPO, GLRA2, CHRNA2, CHRNB3, CHRNA5, CHRM1, GRIA3, CHRNB2, GABRG1, ADRB1, GABRB1,
HTR2C, HTR5A, GABRA3, CHRM3, HTR1A, DRD5, CHRNA1, GABBR1, CHRM4, GLRB, CHRNE, CHRFAM7A, CHRNA3, HTR3D, CHRNB1, P2RY11, GRIA4, GABRA4, GABRR3, KCTD12, GABRE, GRIK3, GRIA2, HRH3, GABRB3,
KCTD8, GABRB2, HTR1D, GRIN3A, KCTD16, HTR3E, GABRG3, GRIN2B, DRD2, GRIK2, GLRA1, GRM1, GRIN2C, GRIK1, CHRNA4, HTR7, CHRNB4, CHRM2, GRID2, GLRA3, DRD1, CHRNA6, GRIN2A

Exact source: GO:0030594
